Transcription factor: ZNF749 (zinc finger protein 749)
Species: Homo sapiens
Database: ChEA3 tissue library, other lower GI
Content: genes co-expressed with the factor in samples of this tissue

Co-expressed genes (300):
PIGP, TIMCC, COA5, ANAPC15, ASCC1, POP7, MRPS28, GTF2H5, GTF3C6, C11orf71, HDDC3, EEF1E1, PDCL3, THOC7, MRPL19, MRPS23, TRAPPC6A, ZDHHC12, TXNDC17, RP4-613B23.5, ING2, UQCC3, ANKRD13C-DT, PTRH2, NDUFC2-KCTD14,
GRPEL1, C11orf98, ZNF593, GNG5, MRPL52, BOLA3, NOP10, RPF2, ATP5F1E, HMGN3, EIF4EBP3, BOLA2, COX16, POP5, ACYP1, MIEN1, ATP5MK, ZNF547, ARL4D, RPA3, ZCCHC10, COIL, STYXL1, IFI27L1, MRPL53,
MRPL58, IMMP1L, HSD17B7P2, COA8, BOLA2B, SNRPG, LAMTOR2, NAA20, RPP38, SPAG16, PFDN4, FARSB, MRPS14, POP4, SEC11C, PEX39, ANAPC11, NDUFS3, ZMAT5, PTPMT1, PSMG4, MRPS11, THAP7, ACOT8, DGUOK,
DMAC1, MRPL27, COA3, UBL5, ATP6V1G1, COX14, SSBP1, NDUFA12, TIMM8A, TRMT10A, MAGOHB, ELOC, ITGAE, SMDT1, NDUFV2, SNRNP25, MRPL14, SURF2, THUMPD2, SNRPD1, SPCS1, ZBED11, UQCR10, C19orf53, NSDHL,
MRPL23, CCDC167, PDRG1, RPS19BP1, EMC4, TDG, NDUFA7, COX17, TAF11, MT1A, HSBP1, C18ORF21, SMNDC1, RRP15, HINT1, IRAK1BP1, PRR34, FAIM, ZNHIT2, TIMM8B, PCBD1, PRDX4, PTRHD1, CHCHD1, CNFN,
RPP21, PSMB3, PINX1, TIMM17B, METTL5, RPL26L1, CAMTA1, LSM5, RAB4B-EGLN2, MEAF6, CIAO2B, RABGGTA, NDUFA2, JMJD7, NAA38, RABIF, RBIS, TMEM53, CCDC59, MRPL20, FMC1, TIMM10, MRPL48, ROMO1, H2AJ,
DNAJC15, TZMP1, NMRAL1, DPY30, DCXR, TMEM205, CCDC51, MRPS24, POLR2K, PPCDC, TMEM258, MKKS, GLRX2, CYREN, MRPL34, RNF181, TMBIM4, DPM3, UQCR11, TMEM11, SCAND1, PYM1, COPS9, RWDD1, MRPL1,
MRPL57, DDT, CMC1, GFUS, TMEM256, COX7A2, ZCRB1, GSTZ1, GCAT, SH3BGRL3, C8orf76, NDUFC1, SEC61G, MRPL2, MRPS16, RP11-644F5.10, SNRPD3, NUDT5, BSCL2, DNAJC19, BLOC1S1, ADK, UXT, NDUFV3, NDUFS5,
TATDN1, TMEM141, WDR18, CYB5R2, MRPS17, NDUFA13, TMEM14B, ATRIP, DHRS12, LAMTOR1, GTF2A2, SMIM20, NDUFA6, APRT, GMNN, NDUFB2, MICOS13, NTHL1, TSFM, LSM3, TRAPPC3, AIMP2, PHYHD1, TMSB10, NOSIP,
MRPL24, C8orf33, NDUFS6, ERLEC1, NBDY, LSM2, UBA52, TSTD1, EXOSC4, NDUFB4, POMP, SSNA1, MRPL40, CCDC124, NDUFS8, YDJC, MALSU1, TSPO, SPIN2B, RBX1, COX8A, GPANK1, UQCRQ, ATP5MF, MRPS12,
ATOX1, TMEM234, TMSB4XP4, ATP6V0B, POLR2I, MVB12A, ABRACL, TRMT10C, STMP1, SWI5, YIPF1, UQCC5, MGMT, GNG11, PAK1IP1, MORN2, NDUFAF3, NPRL2, COX5B, ATP5MC1, DDA1, POLR2L, GPATCH11, SMIM7, GABARAPL2,
KRTCAP2, VCF1, NDUFB6, MESD, GEMIN7, B9D2, SCO2, CST1, FIZ1, NSMCE2, PIN4, MRPL55, RBM8A, HDDC2, DNAAF19, EMC6, WWOX, C1orf50, ATP6V1F, NDUFA11, PAM16, IMP4, CEP63, METTL1, CYB5A
